Gene list: FANCC
Organism: Homo sapiens
Source: Harmonizome dataset MSigDB Cancer Gene Co-expression Modules
Set type: co-expressed gene
Association: gene-gene associations by co-expression of genes across collections of microarray samples
Measurement: gene expression by microarray or RNA-seq
Fanconi anemia, complementation group C. The Fanconi anemia complementation group (FANC) currently includes FANCA, FANCB, FANCC, FANCD1 (also called BRCA2), FANCD2, FANCE, FANCF, FANCG, FANCI, FANCJ (also called BRIP1), FANCL, FANCM and FANCN (also called PALB2). The previously defined group FANCH is the same as FANCA. Fanconi anemia is a genetically heterogeneous recessive disorder characterized by cytogenetic instability, hypersensitivity to DNA crosslinking agents, increased chromosomal breakage, and defective DNA repair. The members of the Fanconi anemia complementation group do not share sequence similarity; they are related by their assembly into a common nuclear protein complex. This gene encodes the protein for complementation group C. [provided by RefSeq, Jul 2008] (NCBI Entrez Gene Database, 2176)
Link: http://www.broadinstitute.org/gsea/msigdb/cards/GCM_FANCC

Genes (124):
- AAMP (angio associated migratory cell protein)
- AANAT (aralkylamine N-acetyltransferase)
- ABCC1 (ATP binding cassette subfamily C member 1 (ABCC1 blood group))
- ADCYAP1 (adenylate cyclase activating polypeptide 1)
- ADRB3 (adrenoceptor beta 3)
- AGER (advanced glycosylation end-product specific receptor)
- AIP (AHR interacting HSP90 co-chaperone)
- APOC3 (apolipoprotein C3)
- AQP2 (aquaporin 2)
- AQP6 (aquaporin 6)
- AQP7 (aquaporin 7)
- AVPR1B (arginine vasopressin receptor 1B)
- BCAT2 (branched chain amino acid transaminase 2)
- BECN1 (beclin 1)
- BNIP1 (BCL2 interacting protein 1)
- CCL2 (C-C motif chemokine ligand 2)
- CCR9 (C-C motif chemokine receptor 9)
- CD8B (CD8 subunit beta)
- CDH5 (cadherin 5)
- CENPI (centromere protein I)
- CHIC1 (cysteine rich hydrophobic domain 1)
- CHMP1A (charged multivesicular body protein 1A)
- CLCN7 (Cl-/H+ antiporter 7)
- COL14A1 (collagen type XIV alpha 1 chain)
- COX10 (cytochrome c oxidase assembly factor heme A:farnesyltransferase COX10)
- CSN3 (casein kappa)
- CSTF3 (cleavage stimulation factor subunit 3)
- DDX18 (DEAD-box helicase 18)
- DGCR6 (DiGeorge syndrome critical region gene 6)
- DPF2 (double PHD fingers 2)
- DRAP1 (DR1 associated protein 1)
- DRD1 (dopamine receptor D1)
- DRG2 (developmentally regulated GTP binding protein 2)
- DTX2P1-UPK3BP1-PMS2P11 (DTX2P1-UPK3BP1-PMS2P11 readthrough, transcribed pseudogene)
- EBI3 (Epstein-Barr virus induced 3)
- ERCC4 (ERCC excision repair 4, endonuclease catalytic subunit)
- FANCC (FA complementation group C)
- FCGR2A (Fc gamma receptor IIa)
- FCGR2B (Fc gamma receptor IIb)
- FEV (FEV transcription factor, ETS family member)
- FUT2 (fucosyltransferase 2 (H blood group))
- GABRQ (gamma-aminobutyric acid type A receptor subunit theta)
- GCGR (glucagon receptor)
- GH2 (growth hormone 2)
- GJA5 (gap junction protein alpha 5)
- GLA (galactosidase alpha)
- GPER1 (G protein-coupled estrogen receptor 1)
- GPR3 (G protein-coupled receptor 3)
- GRM4 (glutamate metabotropic receptor 4)
- GSTZ1 (glutathione S-transferase zeta 1)
- HIVEP1 (HIVEP zinc finger 1)
- HMGA2 (high mobility group AT-hook 2)
- HNRNPL (heterogeneous nuclear ribonucleoprotein L)
- IDUA (alpha-L-iduronidase)
- IFNA21 (interferon alpha 21)
- IKBKE (inhibitor of nuclear factor kappa B kinase subunit epsilon)
- KRT32 (keratin 32)
- KRT35 (keratin 35)
- KRT6C (keratin 6C)
- KRT83 (keratin 83)
- LTK (leukocyte receptor tyrosine kinase)
- LYST (lysosomal trafficking regulator)
- MADD (MAP kinase activating death domain)
- MAP1A (microtubule associated protein 1A)
- MAPK3 (mitogen-activated protein kinase 3)
- MAPRE1 (microtubule associated protein RP/EB family member 1)
- MAZ (MYC associated zinc finger protein)
- MICB (MHC class I polypeptide-related sequence B)
- MIEF1 (mitochondrial elongation factor 1)
- MPP2 (MAGUK p55 scaffold protein 2)
- MVK (mevalonate kinase)
- MYH7 (myosin heavy chain 7)
- NDUFA1 (NADH:ubiquinone oxidoreductase subunit A1)
- NEFL (neurofilament light chain)
- NGFR (nerve growth factor receptor)
- NQO2 (N-ribosyldihydronicotinamide:quinone dehydrogenase 2)
- NR4A3 (nuclear receptor subfamily 4 group A member 3)
- NRF1 (nuclear respiratory factor 1)
- ODF1 (outer dense fiber of sperm tails 1)
- PDE6B (phosphodiesterase 6B)
- PEX5 (peroxisomal biogenesis factor 5)
- PLG (plasminogen)
- PLK1 (polo like kinase 1)
- PPP2R5A (protein phosphatase 2 regulatory subunit B'alpha)
- PRKAG1 (protein kinase AMP-activated non-catalytic subunit gamma 1)
- PRKCG (protein kinase C gamma)
- PSD (pleckstrin and Sec7 domain containing)
- PSG7 (pregnancy specific beta-1-glycoprotein 7)
- PTPN5 (protein tyrosine phosphatase non-receptor type 5)
- RABGGTA (Rab geranylgeranyltransferase subunit alpha)
- RENBP (renin binding protein)
- RFX5 (regulatory factor X5)
- RING1 (ring finger protein 1)
- RIT1 (Ras like without CAAX 1)
- RNPS1 (RNA binding protein with serine rich domain 1)
- SDHC (succinate dehydrogenase complex subunit C)
- SF1 (splicing factor 1)
- SIGMAR1 (sigma receptor chaperone 1)
- SIRPB1 (signal regulatory protein beta 1)
- SLC16A1 (solute carrier family 16 member 1)
- SLC17A2 (solute carrier family 17 member 2)
- SLC18A1 (solute carrier family 18 member A1)
- SLC29A2 (solute carrier family 29 member 2)
- SLC2A4 (solute carrier family 2 member 4)
- SMARCC1 (SWI/SNF related BAF chromatin remodeling complex subunit C1)
- SMARCD1 (SWI/SNF related BAF chromatin remodeling complex subunit D1)
- SMARCD2 (SWI/SNF related BAF chromatin remodeling complex subunit D2)
- SUPT4H1 (SPT4 homolog, DSIF elongation factor subunit)
- TAF1 (TATA-box binding protein associated factor 1)
- TAF11 (TATA-box binding protein associated factor 11)
- TCF20 (transcription factor 20)
- TFE3 (transcription factor binding to IGHM enhancer 3)
- TH (tyrosine hydroxylase)
- TIMM17A (translocase of inner mitochondrial membrane 17A)
- TLK2 (tousled like kinase 2)
- TMEM106A (transmembrane protein 106A)
- TRIP13 (thyroid hormone receptor interactor 13)
- TTC1 (tetratricopeptide repeat domain 1)
- TTF1 (transcription termination factor 1)
- VAV1 (vav guanine nucleotide exchange factor 1)
- VPS72 (vacuolar protein sorting 72 homolog)
- WAS (WASP actin nucleation promoting factor)
- ZNF134 (zinc finger protein 134)
- ZNF8 (zinc finger protein 8)
